Organism: Mus musculus
Source: MSigDB 2026.2.Mm, GO biological process

Members (9):
- Vamp2 (vesicle-associated membrane protein 2)
- Epb41l1 (erythrocyte membrane protein band 4.1 like 1)
- Stx4a (syntaxin 4A (placental))
- Snap23 (synaptosomal-associated protein 23)
- Stx3 (syntaxin 3)
- Exoc4 (exocyst complex component 4)
- Cplx1 (complexin 1)
- Sacm1l (SAC1 suppressor of actin mutations 1-like (yeast))
- Snap47 (synaptosomal-associated protein, 47)

Gene list: GOBP_EXOCYTIC_INSERTION_OF_NEUROTRANSMITTER_RECEPTOR_TO_POSTSYNAPTIC_MEMBRANE
exocytic insertion of neurotransmitter receptor to postsynaptic membrane
Exact source: GO:0098967
